Organism: Drosophila melanogaster
Source: FlyEnrichr library GO Biological Process 2018
Set type: genes annotated to a Gene Ontology biological process

Genes (10):
- Cln3 (Cln3)
- Nhe1 (Na[+]/H[+] hydrogen exchanger 1)
- wash (washout)
- Ndae1 (Na[+]-driven anion exchanger 1)
- Nhe2 (Na[+]/H[+] hydrogen exchanger 2)
- Nhe3 (Na[+]/H[+] hydrogen exchanger 3)
- Prestin (prestin)
- Ae2 (Anion exchanger 2)
- Vha100-1 (Vacuolar H[+] ATPase 100kD subunit 1)
- GPHR (Golgi pH Regulator)

Gene list: regulation of intracellular pH (GO:0051453)
